PFOCR Pathways 2023
Organism: Homo sapiens
Source: Enrichr
Each entry lists genes read from a pathway figure of a published paper.

PMC5960455 F1: LDHA, APC, MMP2, STAT3, LRP6, LRP5, MMP9
PMC5960485 F8: LEF1, DVL1, AGO2, AXIN2, AXIN1, LRP5, CSNK1E, WNT1
PMC5961736 F2: SRC, CCND1, MYC, BCL2, MTOR
PMC6921025 F1: CRKL, CDCA2, PTEN, RICTOR, MTOR
PMC5962335 F4: PNP, NAMPT, NRK, NAPRT, CD38, PNP2
PMC5962337 F7: MTF1, AQP9, AQP7, GAPDH-PS15, AS3MT, GAPDH
PMC5027289 F7: MC2R, SHH, CYP11B2, CYP11B1, SF1, GLI1, WNT4
PMC5963164 F7: AR, BAD, CDK2, BCL2, PTEN, MTOR, MDM2
PMC4252580 F2: SRC, IRS1, ACTN4, RAB14, RAC1, PDK1, IGF1R, SGK1
PMC5964020 F2: PNMT, TH, MAOB, MAOA, DBH
PMC5964128 F3: MARCKS, SYK, FN1, LTA, VTN
PMC5964135 F2: AR, CAT, BAD, STAT3, BAX, AP1AR
PMC5966448 F6: ACLY, GPR176, PDK4, SIRT6, ZBTB20, FOXO1
PMC5966770 F2: PNP, NAMPT, QPRT, NMRK2, NMRK1, PNP2
PMC5968093 F1: CD70, CD27, TRAF2, TNIK, CD33
PMC5968105 F1: NOTCH1, EBP, IL6R, ATM, CXCL2, CXCL1, MTOR
PMC5968197 F9: WEE1, ENSA, CDK1, MYT1, ARPP19
PMC5968394 F2: GSK3B, G6PD, KEAP1, G6PDX, PDK1, SGK1
PMC5968632 F2: SMAD3, NOTCH3, DVL3, THBS1, RFX2, ELL2, MDFI
PMC5969225 F3: DHH, SHH, SMO, IHH, PTCH1, GLI1
PMC7463967 F1: LATS2, LATS1, TAFAZZIN, MST1, EGFR, LPA, SAV1
PMC4724815 F6: ZEB1, ZEB2, CDH2, CDH1, FSCN1
PMC5971008 F6: LMO1, ILK, CPD, RSU1, RLN2, LIMS1
PMC5971020 F1: CYLD, PELO, TRA, FADD, TNF, TANK
PMC5971270 F5: LPL, IRF3, LY96, APOA5, CD36, ABCG4
PMC6896717 F8: MAGI2, RHEB, PLP2, PTEN, TSC2, TSC1
PMC4442386 F8: STAT1, TBK1, STAT2, IRF3, IRF9
PMC5974248 F3: MYD88, TBK1, TRAF6, IRF3, IRAK1, IRAK4, IRF7, OPTN
PMC5974360 F10: TGFB1, WNT10A, WNT7B, FZD10, GLI1
PMC4706528 F1: INPP4B, CDK6, CDK4, PTEN, TSC2, TSC1, PDK1, MTOR
PMC5974435 F3: EEF2K, RPS6, PDCD4, TSC2, BRAF, ARAF, DEPTOR, DLK1
PMC5974440 F2: EGF, GSK3B, LRP5, EGFR, LGR5
PMC2730524 F3: ERBB2, MYC, PTEN, BRCA1, EGFR
PMC5976638 F3: PAICS, ATIC, ADSL, PPAT, GART
PMC5977110 F1: LATS2, LATS1, TAFAZZIN, MST1, LPA
PMC5977125 F1: ELF1, ELF2, ELF3, ELF5, MTOR
PMC5977747 F2: EGF, HGF, MET, MTOR, EGFR
PMC5977762 F2: INS2, IL4, PC, PCX, TSC2, GAST, INS
PMC5979320 F2: IRS1, RHEB, RICTOR, DEPTOR, MTOR, ATG13
PMC5979464 F3: AR, GRK2, GRK1, TH, GRK6, GRK5
